GO term: response to bacterium
Species: Danio rerio
Database: Gene Ontology annotations
Description: Any process that results in a change in state or activity of a cell or an organism (in terms of movement, secretion, enzyme production, gene expression, etc.) as a result of a stimulus from a bacterium.
Identifier: GO:0009617
Synonyms: response to bacteria
Parent terms: is a response to other organism
Child terms with annotated genes: response to molecule of bacterial origin (33); defense response to bacterium (67)
Aspect: biological process
Evidence codes: IBA biological aspect of ancestor; IDA direct assay; IGI genetic interaction; IMP mutant phenotype

Genes annotated directly (25):
- cxcl8b.1 (C-X-C motif chemokine ligand 8b, tandem duplicate 1): acts upstream of or within, IMP PMID:25445910
- cpt1b (carnitine palmitoyltransferase 1B (muscle)): acts upstream of or within, IDA PMID:17055441
- mavs (mitochondrial antiviral signaling protein): acts upstream of or within, IDA PMID:27235368
- nlrc5 (NLR family, CARD domain containing 5): acts upstream of or within, IDA PMID:29454830
- angptl4 (angiopoietin like 4): acts upstream of or within, IDA PMID:17055441
- pcna (proliferating cell nuclear antigen): acts upstream of or within, IDA PMID:17055441
- lect2.1 (leukocyte cell derived chemotaxin 2, tandem duplicate 1): acts upstream of or within, IDA PMID:16630661
- nitr9 (novel immune-type receptor 9): acts upstream of or within, IDA PMID:17804254
- duox (dual oxidase): acts upstream of or within, IMP PMID:20709024
- crp2 (C-reactive protein 2): acts upstream of or within, IDA PMID:16630661
- cxcr3.2 (C-X-C motif chemokine receptor 3, tandem duplicate 2): acts upstream of or within, IMP PMID:20424185
- hamp (hepcidin antimicrobial peptide): acts upstream of or within, IDA PMID:16630661
- tfa (transferrin-a): acts upstream of or within, IDA PMID:17804254
- cfb (complement factor B): acts upstream of or within, IDA PMID:17055441
- il1b (interleukin 1, beta): acts upstream of or within, IDA PMID:17400579; IDA PMID:17804254
- nitr1b (novel immune-type receptor 1b): involved in, IBA
- hnf4a (hepatocyte nuclear factor 4, alpha): acts upstream of or within, IMP PMID:28385711
- saa (serum amyloid A): acts upstream of or within, IDA PMID:16630661; IDA PMID:17055441
- mxa (myxovirus (influenza) resistance A): acts upstream of or within, IDA PMID:27235368
- tlr22 (toll-like receptor 22): acts upstream of or within, IDA PMID:17804254
- mpx (myeloid-specific peroxidase): acts upstream of or within, IDA PMID:17055441; IDA PMID:17804254
- cxcl8a (C-X-C motif chemokine ligand 8a): acts upstream of or within, IMP PMID:25445910; IGI with tnfrsf1a PMID:27806130; IMP PMID:27806130
- traf6 (TNF receptor-associated factor 6): acts upstream of or within, IDA PMID:15829296
- irak4 (interleukin 1 receptor associated kinase 4): acts upstream of or within, IDA PMID:15829296
- nitr13 (novel immune-type receptor 13): involved in, IBA

Further genes annotated to more specific terms (82):
acod1, aep1, asap1a, asap1b, bpifcl, c1ql4l, c3a.3, c6.1, c6.2, c9, caspb, cbln5, cd248a, cd248b, cd59a, cftr, chga, cst14a.1, cst14b.1, cxcl11.8, cxcr2, gbp4, gpr84, hist2h2l, ifng1r,
ifnphi1, il10, il11a, il12a, il17c, il17d, irak1, irak3, ldlra, lta, ly96, ly97.2, lygl2, map3k5, marco, meltf, mpeg1.2, mpeg1.3, mtor, myd88, nkl.1, nkl.3, nod1, nos1, npsn,
ntrk1, optn, otud5a, pglyrp6, ppp1r11, psmb9a, pycard, rab14l, ripk3, rnasel3, rnf213a, septin15, septin6, septin7b, shpk, shrprbck1r, si:ch211-180a12.2, si:dkey-22f5.9, spi1b, tet1, tet3, tlr21, tlr4al, tlr4ba, tlr4bb,
tlr9, tmsb, tnfb, wfdc2, zgc:153759, znf365, zranb2
